GO term: mRNA alternative polyadenylation
Species: Drosophila melanogaster
Database: Gene Ontology annotations
Description: The process of generating multiple mRNA molecules with variable 3'-end length formation from a given pre-mRNA by differential use of cleavage and polyadenylation signals (pA signals).
Identifier: GO:0110104
Parent terms: is a mRNA 3'-end processing
Aspect: biological process
Evidence codes: IBA biological aspect of ancestor

Genes annotated directly (1):
- Cpsf6 (Cleavage and polyadenylation specific factor 6): involved in, IBA
